# bBAF complex

Organism: Homo sapiens
Source: Gene Ontology annotations
Aspect: cellular component
Evidence codes: NAS non-traceable author statement

A brain-specific SWI/SNF-type complex that contains eight or nine proteins, including both conserved (core) and nonconserved components; contains the ATPase product of either the SMARCA4/BAF190A/BRG1 gene, the mammalian ortholog of the yeast SNF2 gene, or the SMARCA2/BAF190B/BRM gene, the mammalian ortholog of the Drosophila brm (brahma) gene, or an ortholog of either of these genes. Compared to the neuron-specific nBAF complex (GO:0071565) it does not contain DPF1, DPF3 or SMARCC1 or their orthologs. May contain PB1/BAF180.

Genes annotated directly (10):
- ACTB (actin beta): part of, NAS PMID:12368262
- ACTL6B (actin like 6B): part of, NAS PMID:12368262
- ARID1A (AT-rich interaction domain 1A): part of, NAS PMID:12368262
- ARID1B (AT-rich interaction domain 1B): part of, NAS PMID:12368262
- SMARCA2 (SWI/SNF related BAF chromatin remodeling complex subunit ATPase 2): part of, NAS PMID:12368262
- SMARCA4 (SWI/SNF related BAF chromatin remodeling complex subunit ATPase 4): part of, NAS PMID:12368262
- SMARCB1 (SWI/SNF related BAF chromatin remodeling complex subunit B1): part of, NAS PMID:12368262
- SMARCC2 (SWI/SNF related BAF chromatin remodeling complex subunit C2): part of, NAS PMID:12368262
- SMARCD2 (SWI/SNF related BAF chromatin remodeling complex subunit D2): part of, NAS PMID:12368262
- SMARCE1 (SWI/SNF related BAF chromatin remodeling complex subunit E1): part of, NAS PMID:12368262

Identifier: GO:0140092
Synonyms: brain-specific BAF complex; brain-specific SWI/SNF complex
Parent terms: is a SWI/SNF superfamily-type complex
